Regulon: bHLH157 binding targets
Species: Arabidopsis thaliana
Database: Plant Cistrome DAP-seq (O'Malley et al. 2016)
Family: bHLH
GEO sample: GSM1925758
Assay: DAP-seq on native, methylated leaf genomic DNA
Peaks: 525
Target rule: peak summit from 1,000 bp upstream to 200 bp downstream of the gene start

Genes with a peak near their start (208):
ABC4, ABCF3, AO1, APC1, APE1, ARO4, ASHH3, ASY2, AT1G02816, AT1G03280, AT1G03730, AT1G05280, AT1G06510, AT1G06515, AT1G06900, AT1G10340, AT1G15415, AT1G17744, AT1G18360, AT1G21670, AT1G22660, AT1G26100, AT1G26200, AT1G26761, AT1G26900,
AT1G29195, AT1G30925, AT1G50450, AT1G51402, AT1G61260, AT1G62840, AT1G71015, AT1G71150, AT1G73480, AT1G73980, AT1G77280, AT1G79100, AT2G01020, AT2G01021, AT2G01023, AT2G02410, AT2G03850, AT2G04050, AT2G07687, AT2G18100, AT2G25790, AT2G29290, AT2G30680, AT2G31410, AT2G34300,
AT2G35330, AT2G38840, AT2G42520, AT2G44140, AT2G47790, AT2G48020, AT3G01930, AT3G02330, AT3G03970, AT3G03980, AT3G06760, AT3G07910, AT3G09850, AT3G09860, AT3G10320, AT3G14431, AT3G15140, AT3G20150, AT3G20160, AT3G20640, AT3G27416, AT3G27420, AT3G29033, AT3G43750, AT3G45252,
AT3G46668, AT3G47200, AT3G50690, AT3G51280, AT3G51750, AT3G53611, AT3G55640, AT3G58020, AT3G58440, AT3G58450, AT3G60750, AT3G61680, AT3G63290, AT4G01533, AT4G01535, AT4G05490, AT4G11560, AT4G11570, AT4G12990, AT4G14345, AT4G15020, AT4G16475, AT4G17240, AT4G17245, AT4G20980,
AT4G21580, AT4G24265, AT4G28200, AT4G33150, AT4G35670, AT4G36648, AT4G37409, AT4G39670, AT4G39672, AT5G02021, AT5G04250, AT5G05113, AT5G05120, AT5G06750, AT5G06755, AT5G07040, AT5G07900, AT5G10340, AT5G11700, AT5G13760, AT5G14850, AT5G14860, AT5G16450, AT5G16920, AT5G25500,
AT5G26622, AT5G28465, AT5G35970, AT5G37280, AT5G43450, AT5G44090, AT5G47060, AT5G55507, AT5G55508, AT5G57820, AT5G65990, AT5G66390, AT5G67385, AT5G67488, ATS9, BES1, BGLU11, BIK1, BT4, CER2, CID13, CPK7, CSLC5, CYP71A22, CYP71B14,
DAR7, emb2184, emb2738, ENDO2, FSD3, FTSH1, G2484-1, GLYI7, GOX2, GRX480, GTG2, HAI1, HAI2, HEXO2, IBR3, INO, IQD25, IWS1, MAB1, MIR162a, MLP-300B, MORF3, NDT1, NF-YB12, NIT2,
NOGC1, NUDT10, PSAT, RBOH F, REME1, RFC3, RGTB2, RPL10B, RPS4, RRS1, SAC3C, SAG21, SAT32, SBH1, SBT3.5, SCL1, SETH5, SIS, sks14, SLP3, SOT12, SPPA, SULTR3;4, TPR2, UGT73C2,
UGT76E12, UGT84A2, UGT84A3, VDAC4, WAK3, WAKL1, WRNEXO, XDH1
